viral outer capsid
Homo sapiens, Harmonizome dataset COMPARTMENTS Text-mining Protein Localization Evidence Scores

The outer layer of a double or triple concentric icosahedral capsid. Outer capsids are part of reoviridae and cystoviridae virions. (Gene Ontology, GO_0039624)

Set type: cellular component
Association: protein-cellular component associations from automated text-mining of biomedical literature
Measurement: association by text-mining

Genes (73):
- GSTM1 (glutathione S-transferase mu 1)
- MRPL58 (mitochondrial ribosomal protein L58)
- CD3D (CD3 delta subunit of T-cell receptor complex)
- ZMYND10 (zinc finger MYND-type containing 10)
- OR1L1 (olfactory receptor family 1 subfamily L member 1)
- SH2D3A (SH2 domain containing 3A)
- ZNF185 (zinc finger protein 185 with LIM domain)
- GLYATL1 (glycine-N-acyltransferase like 1)
- F11R (F11 receptor)
- SEMG1 (semenogelin 1)
- SH2D3C (SH2 domain containing 3C)
- PPT2 (palmitoyl-protein thioesterase 2)
- TFF3 (trefoil factor 3)
- NUPR1 (nuclear protein 1, transcriptional regulator)
- CTSL (cathepsin L)
- KRAS (KRas proto-oncogene, GTPase)
- CLPS (colipase)
- AP1M2 (adaptor related protein complex 1 subunit mu 2)
- AP2M1 (adaptor related protein complex 2 subunit mu 1)
- TNFSF4 (TNF superfamily member 4)
- PRAMEF20 (PRAME family member 20)
- C1orf174 (chromosome 1 open reading frame 174)
- ARMC9 (armadillo repeat containing 9)
- SLC36A4 (solute carrier family 36 member 4)
- GPX2 (glutathione peroxidase 2)
- GP5 (glycoprotein V platelet)
- GPR176 (G protein-coupled receptor 176)
- SLC10A3 (solute carrier family 10 member 3)
- AK7 (adenylate kinase 7)
- SUGP1 (SURP and G-patch domain containing 1)
- CYP21A2 (cytochrome P450 family 21 subfamily A member 2)
- GYPA (glycophorin A (MNS blood group))
- FRY (FRY microtubule binding protein)
- AHSG (alpha 2-HS glycoprotein)
- S100A10 (S100 calcium binding protein A10)
- PDCD1 (programmed cell death 1)
- ACADM (acyl-CoA dehydrogenase medium chain)
- RERE (arginine-glutamic acid dipeptide repeats)
- PIP (prolactin induced protein)
- SOS1 (SOS Ras/Rac guanine nucleotide exchange factor 1)
- SP6 (Sp6 transcription factor)
- CD79A (CD79a molecule)
- MAD2L2 (mitotic arrest deficient 2 like 2)
- AGL (amylo-alpha-1,6-glucosidase and 4-alpha-glucanotransferase)
- IFITM3 (interferon induced transmembrane protein 3)
- HDAC11 (histone deacetylase 11)
- GTF3A (general transcription factor IIIA)
- FRS2 (fibroblast growth factor receptor substrate 2)
- CNTN1 (contactin 1)
- KLK11 (kallikrein related peptidase 11)
- SLC5A7 (solute carrier family 5 member 7)
- TXNL4B (thioredoxin like 4B)
- GPANK1 (G-patch domain and ankyrin repeats 1)
- BAIAP2 (BAR/IMD domain containing adaptor protein 2)
- SERPINA2 (serpin family A member 2 (gene/pseudogene))
- LYZ (lysozyme)
- NBPF10 (NBPF member 10)
- MADCAM1 (mucosal vascular addressin cell adhesion molecule 1)
- NPTN (neuroplastin)
- IGHV3-30 (immunoglobulin heavy variable 3-30)
- CTSS (cathepsin S)
- DYNLT1 (dynein light chain Tctex-type 1)
- PRRC2A (proline rich coiled-coil 2A)
- CTSB (cathepsin B)
- CNOT2 (CCR4-NOT transcription complex subunit 2)
- GSTA3 (glutathione S-transferase alpha 3)
- GSTA2 (glutathione S-transferase alpha 2)
- GSTA4 (glutathione S-transferase alpha 4)
- GSTA1 (glutathione S-transferase alpha 1)
- B3GNT3 (UDP-GlcNAc:betaGal beta-1,3-N-acetylglucosaminyltransferase 3)
- MMP11 (matrix metallopeptidase 11)
- CTSD (cathepsin D)
- GYPE (glycophorin E (MNS blood group))
